Organism: Candidozyma auris
Source: Gene Ontology annotations
Aspect: biological process
Evidence codes: IEA electronic annotation

Genes annotated directly (1):
- B9J08_001911: acts upstream of or within, IEA

Further genes annotated to more specific terms (13):
B9J08_004346, B9J08_003626, B9J08_003611, GLC7, B9J08_002749, B9J08_000404, B9J08_004970, B9J08_002497, B9J08_000074, B9J08_003424, CJI97_002048, B9J08_001348, B9J08_005136

GO term: regulation of mitotic nuclear division
Any process that modulates the frequency, rate or extent of mitosis.
Identifier: GO:0007088
Synonyms: regulation of mitosis
Parent terms: is a regulation of mitotic cell cycle; is a regulation of cell cycle process; is a regulation of nuclear division
Regulates: regulates mitotic nuclear division
Child terms with annotated genes: negative regulation of mitotic nuclear division (5); positive regulation of mitotic nuclear division (8); regulation of mitotic cell cycle spindle assembly checkpoint (4)
